microRNA set: ECHDC2
Species: Homo sapiens
Database: miEAA, miRTarBase mature

microRNAs (1):
- hsa-miR-484
